# apoptotic process involved in development

Organism: Rattus norvegicus
Source: Gene Ontology annotations
Aspect: biological process
Evidence codes: IBA biological aspect of ancestor; ISO sequence orthology

Any apoptotic process that is involved in anatomical structure development.

Genes annotated directly (8):
- Chek1 (checkpoint kinase 1): acts upstream of or within, ISO
- Kif1b (kinesin family member 1B): involved in, ISO
- Megf10 (multiple EGF-like domains 10): acts upstream of or within, ISO
- Six3 (SIX homeobox 3): involved in, ISO
- Xkr4 (XK related 4): involved in, IBA
- Xkr6 (XK related 6): involved in, IBA
- Xkr7 (XK related 7): involved in, IBA
- Zpr1 (ZPR1 zinc finger): involved in, ISO

Further genes annotated to more specific terms (21):
Bak1, Bax, Bcl2l11, Ccn1, Cryaa, Cryab, Fgf4, Fzd5, Hand2, Jag2, Lef1, Lrp5, Nkx2-5, Notch1, Ppp2r1b, Robo2, Scrib, Slit2, Slit3, Spi1, Wnt7b

Identifier: GO:1902742
Synonyms: apoptotic cell death involved in anatomical structure development; apoptotic cell death involved in development of an anatomical structure; apoptotic process involved in anatomical structure development; apoptotic process involved in development of an anatomical structure; apoptotic programmed cell death involved in anatomical structure development; apoptotic programmed cell death involved in development of an anatomical structure
Parent terms: is a apoptotic process; part of anatomical structure development
Child terms with annotated genes: apoptotic process involved in morphogenesis (18); apoptotic process involved in luteolysis (3)
